PD226403
Homo sapiens, Probes & Drugs

Targets (15):
- MAPT (microtubule associated protein tau): biochemical pActivity 4.55
- NPSR1 (neuropeptide S receptor 1): biochemical pActivity 5.3
- ALDH1A1 (aldehyde dehydrogenase 1 family member A1): biochemical pActivity 4.9
- CYP2C19 (cytochrome P450 family 2 subfamily C member 19): biochemical pActivity 4.9
- TGR: biochemical pActivity 4.75
- RORC (RAR related orphan receptor C): biochemical pActivity 4.7
- CYP1A2 (cytochrome P450 family 1 subfamily A member 2): biochemical pActivity 4.6
- GAA (alpha glucosidase): biochemical pActivity 5.05
- HTT (huntingtin): biochemical pActivity 4.8
- CYP3A4 (cytochrome P450 family 3 subfamily A member 4): biochemical pActivity 6.3
- CYP2D6 (cytochrome P450 family 2 subfamily D member 6 (gene/pseudogene)): biochemical pActivity 4.6
- LMNA (lamin A/C): biochemical pActivity 5.4
- FTL (ferritin light chain): biochemical pActivity 4.3
- POLB (DNA polymerase beta): biochemical pActivity 4.65
- CYP2C9 (cytochrome P450 family 2 subfamily C member 9): biochemical pActivity 5.2
